Organism: Mus musculus
Source: miEAA, miRTarBase mature

microRNAs (2):
mmu-miR-883a-5p, mmu-miR-1894-5p

microRNA set: Ugt2b34
